Gene set: dmpk
Organism: Homo sapiens
Source: Harmonizome dataset GeneRIF Biological Term Annotations
Set type: biological term
Association: gene-biological term associations from literature-supported statements describing functions of genes
Measurement: association by literature curation
dystrophia myotonica-protein kinase. The protein encoded by this gene is a serine-threonine kinase that is closely related to other kinases that interact with members of the Rho family of small GTPases. Substrates for this enzyme include myogenin, the beta-subunit of the L-type calcium channels, and phospholemman. The 3' untranslated region of this gene contains 5-37 copies of a CTG trinucleotide repeat. Expansion of this unstable motif to 50-5,000 copies causes myotonic dystrophy type I, which increases in severity with increasing repeat element copy number. Repeat expansion is associated with condensation of local chromatin structure that disrupts the expression of genes in this region. Several alternatively spliced transcript variants of this gene have been described, but the full-length nature of some of these variants has not been determined. [provided by RefSeq, Jul 2008] (NCBI Entrez Gene Database, 1760)

Genes (4):
DMPK, ATP2A1, SRC, HK2
